GO term: axis specification
Species: Gallus gallus
Database: Gene Ontology annotations
Description: The establishment, maintenance and elaboration of a pattern along a line or around a point.
Identifier: GO:0009798
Parent terms: is a pattern specification process
Child terms with annotated genes: embryonic axis specification (15); growth plate cartilage axis specification (1); oocyte axis specification (6); proximal/distal axis specification (1); anterior/posterior axis specification (25); dorsal/ventral axis specification (4); specification of axis polarity (4); left/right axis specification (4)
Aspect: biological process
Evidence codes: IEA electronic annotation; IMP mutant phenotype

Genes annotated directly (2):
- ACVR2A (activin A receptor type 2A): involved in, IMP PMID:7589799; IEA
- ACVR2B (activin A receptor type 2B): involved in, IMP PMID:7589799; IEA

Further genes annotated to more specific terms (37):
BCOR, BMP4, CDX1, CDX2, CDX4A, CER1, CHRD, COBL, DLL1, HAND2, KRIT1, LDB1, LEFTY1, LHX1, LOC121107539, MESP1, MESP2, NOTCH1, NOTCH2, PLD6, PRICKLE1, PTCH1, RIPPLY2, SFRP1, SHH,
SIX3, SMAD6, STC1, TASOR, TBX3, TDRD1, TDRD5, TDRD7, TDRKH, TSKU, WLS, ZIC3
